Gene set: central pontine myelinolysis
Species: Homo sapiens
Database: Harmonizome dataset DISEASES Text-mining Gene-Disease Association Evidence Scores
Set type: disease
Association: gene-disease associations from automated text-mining of biomedical literature
Measurement: association by text-mining

Genes (19):
- AVP (arginine vasopressin)
- FOXM1 (forkhead box M1)
- LIN37 (lin-37 DREAM MuvB core complex component)
- SLC8A2 (solute carrier family 8 member A2)
- FLVCR2 (FLVCR choline and putative heme transporter 2)
- AQP1 (aquaporin 1 (Colton blood group))
- SLC25A20 (solute carrier family 25 member 20)
- MBP (myelin basic protein)
- SLC6A1 (solute carrier family 6 member 1)
- TRH (thyrotropin releasing hormone)
- AQP4 (aquaporin 4)
- CABIN1 (calcineurin binding protein 1)
- MAG (myelin associated glycoprotein)
- CA2 (carbonic anhydrase 2)
- FUT4 (fucosyltransferase 4)
- INS (insulin)
- B3GAT1 (beta-1,3-glucuronyltransferase 1)
- PTHLH (parathyroid hormone like hormone)
- CP (ceruloplasmin)
